Phenotype: normal nucleosome positioning in euchromatin
Species: Schizosaccharomyces pombe
Database: PomBase single-locus phenotype annotations
Description: A cellular process phenotype observed in the vegetative growth phase of the life cycle in which nucleosome positioning in regions of euchromatin is normal (i.e. indistinguishable from wild type). Nucleosome positioning is the ordering of successions of nucleosomes into regular arrays so that nucleosomes are positioned at defined distances from one another.
Identifier: FYPO:0000857
Synonyms: normal nucleosome positioning in euchromatin during vegetative growth; normal nucleosome spacing in euchromatin
Parent terms: is a normal nucleosome positioning
Child terms with annotated genes: normal nucleosome positioning at stress response genes (1)

Genes whose perturbation gives this phenotype (5):
- alp13 (Clr6 histone deacetylase complex, chromodomain subunit Alp13/Eaf3): alp13delta (deletion, Other) PMID:23032292
- hrp1 (CENP-A chaperone, CHD family Hrp1): hrp1delta (deletion, Other) PMID:23032292
- mit1 (SHREC complex ATP-dependent chromatin remodeller Mit1): mit1delta (deletion, Other) PMID:23032292
- set2 (histone lysine H3-K36 methyltransferase Set2): set2delta (deletion, Other) PMID:23032292
- spt6 (transcription elongation factor Spt6): spt6delta (deletion, Chromatin immunoprecipitation experiment) PMID:23851719

Further genes annotated to more specific terms (1):
atf1
